Organism: Mus musculus
Source: miEAA, miRWalk GO mature

microRNAs (4):
- mmu-miR-297a-5p
- mmu-miR-15a-5p
- mmu-miR-34b-5p
- mmu-miR-141-3p

microRNA set: GO0060706 cell differentiation involved in embryonic placenta development
